phosphatidylinositol-4,5-bisphosphate 4-phosphatase activity
Drosophila melanogaster, Gene Ontology annotations

Catalysis of the reaction: 1-phosphatidyl-1D-myo-inositol 4,5-bisphosphate + H2O = 1-phosphatidyl-1D-myo-inositol 3-phosphate + phosphate.

Identifier: GO:0034597
Synonyms: 1-phosphatidyl-1D-myo-inositol-4,5-bisphosphate 4-phosphohydrolase activity; phosphatidyl-myo-inositol-4,5-bisphosphate 4-phosphohydrolase activity
Parent terms: is a phosphatidylinositol phosphate 4-phosphatase activity; is a phosphatidylinositol-4,5-bisphosphate phosphatase activity
Aspect: molecular function
Evidence codes: IBA biological aspect of ancestor; IEA electronic annotation; ISS sequence or structural similarity

Genes annotated directly (1):
- CG6707 (uncharacterized protein): enables, IEA; ISS; IBA
